# BL9238 (GREB1)

Organism: Homo sapiens
Source: Harmonizome dataset NURSA Protein Complexes
Set type: protein complex
Association: protein-protein complex associations by identification of protein in complex recovered using IP-MS
Measurement: protein complex by immuno-precipitation followed by mass spectrometry

Genes (166):
TRIM21 STRN3 FOSL2 JUP NUMA1 PPP2CB DPY30 UBQLN1 PPFIA1 RBM15 POLR2B WDR5 CTBP2 ZNF623 LIG3 DSP HSPA1L ME2 HNRNPU RPL10A GREB1 DDB1 SEPTIN1 KDM1A POLR2A
KPNA1 DCD TUBB6 NOP56 RPS14 TUBA3E CAPZA1 PRDX2 SNRPB RPS3 HSPA6 ELOC HSPA5 CUL5 SEPTIN11 CPSF6 HSP90AA1 RBBP7 SEPTIN9 STRN4 HNRNPA2B1 HNRNPR MYL6 ELOB CCAR2
TUBAL3 TARDBP LYZ RPLP0 RPLP2 TUBB3 SEPTIN5 PAGR1 SF3B3 UBQLN4 CLTC ZYX DDX5 CUX1 NUCLEOLIN FBL DKC1 TBL3 HSP90AB1 SEPTIN7 FLNA NAT10 SEPTIN6 TOP2A FUS
PUF60 KDM6A FLNC MDC1 PAN2 RBMXL1 RPL12 NOP10 AHNAK RBBP5 DSG1 PFKP NONO SCRIB FLG2 SNU13 CARD10 VIM WDR62 TCOF1 MTSS1 GTF2I SEPTIN10 HSPA8 TOP2B
ESCO2 HSPA1A NCOA6 DDX17 CAMSAP3 KBTBD4 SEPTIN8 RPS4X POLR2E HNRNPK RPL8 DDX21 RPL31 MACF1 HNRNPM ARCN1 RPL11 HDAC1 TRIP13 MYH9 ACTB SEPTIN2 DDX3Y PBRM1 LMNA
CDC5L PRPF8 FLNB EEF1A2 CALR EEF1A1 SFPQ USF3 PCBP1 DHX9 ASH2L NOLC1 MAP1B TUBB2A GAPDH H2AZ2 NUDT21 ACTG1 CRBN PRPF19 HSPA2 EXOSC4 TUBB NHP2 HSPA1B
NPM1 POLDIP3 TOP1 TUBA1B POLR1E NOL8 CYP2W1 PAXIP1 HNRNPA3 FKBP15 H2BC13 NOS1AP TUBA1C HSPB1 POLR1C TUBB4B
